Organism: Homo sapiens
Source: miEAA, NPInter mature

microRNAs (1):
- hsa-miR-106a-3p

microRNA set: DDX11L1
